potentiation
Homo sapiens, Harmonizome dataset Phosphosite Textmining Biological Term Annotations

Set type: biological term
Association: protein-biological term associations by occurrence of biological term in abstracts of publications describing phosphosite on protein
Measurement: association by text-mining

Genes (111):
- RELA (RELA proto-oncogene, NF-kB subunit)
- GSK3A (glycogen synthase kinase 3 alpha)
- TGFBR1 (transforming growth factor beta receptor 1)
- SHC3 (SHC adaptor protein 3)
- CRHR1 (corticotropin releasing hormone receptor 1)
- GRIK2 (glutamate ionotropic receptor kainate type subunit 2)
- ADCY6 (adenylate cyclase 6)
- GABRB1 (gamma-aminobutyric acid type A receptor subunit beta1)
- RPS6KA5 (ribosomal protein S6 kinase A5)
- MAPK1 (mitogen-activated protein kinase 1)
- CAMK2B (calcium/calmodulin dependent protein kinase II beta)
- SRC (SRC proto-oncogene, non-receptor tyrosine kinase)
- AKT1 (AKT serine/threonine kinase 1)
- PPP2CA (protein phosphatase 2 catalytic subunit alpha)
- PXN (paxillin)
- TH (tyrosine hydroxylase)
- PAK1 (p21 (RAC1) activated kinase 1)
- SNAP25 (synaptosome associated protein 25)
- NOS3 (nitric oxide synthase 3)
- CACNA1D (calcium voltage-gated channel subunit alpha1 D)
- NEFL (neurofilament light chain)
- STXBP1 (syntaxin binding protein 1)
- SLC2A2 (solute carrier family 2 member 2)
- IKBKB (inhibitor of nuclear factor kappa B kinase subunit beta)
- TIAM1 (TIAM Rac1 associated GEF 1)
- GRIN1 (glutamate ionotropic receptor NMDA type subunit 1)
- TP53 (tumor protein p53)
- GRIA2 (glutamate ionotropic receptor AMPA type subunit 2)
- STAT1 (signal transducer and activator of transcription 1)
- P2RX3 (purinergic receptor P2X 3)
- CEBPB (CCAAT enhancer binding protein beta)
- KSR1 (kinase suppressor of ras 1)
- CASP8 (caspase 8)
- RYR1 (ryanodine receptor 1)
- PLN (phospholamban)
- VDR (vitamin D receptor)
- CDK2 (cyclin dependent kinase 2)
- RIMS1 (regulating synaptic membrane exocytosis 1)
- CACNG2 (calcium voltage-gated channel auxiliary subunit gamma 2)
- NTRK2 (neurotrophic receptor tyrosine kinase 2)
- CACNA1C (calcium voltage-gated channel subunit alpha1 C)
- DLG4 (discs large MAGUK scaffold protein 4)
- CACNA1E (calcium voltage-gated channel subunit alpha1 E)
- EGFR (epidermal growth factor receptor)
- FLRT1 (fibronectin leucine rich transmembrane protein 1)
- RPS6KB1 (ribosomal protein S6 kinase B1)
- CREB1 (cAMP responsive element binding protein 1)
- PIN1 (peptidylprolyl cis/trans isomerase, NIMA-interacting 1)
- PPP1R1B (protein phosphatase 1 regulatory inhibitor subunit 1B)
- CAMK2A (calcium/calmodulin dependent protein kinase II alpha)
- MAPK8 (mitogen-activated protein kinase 8)
- ADRB2 (adrenoceptor beta 2)
- SYT12 (synaptotagmin 12)
- GRIK5 (glutamate ionotropic receptor kainate type subunit 5)
- EIF4EBP1 (eukaryotic translation initiation factor 4E binding protein 1)
- RPS6 (ribosomal protein S6)
- NACA (nascent polypeptide associated complex subunit alpha)
- ITGB3BP (integrin subunit beta 3 binding protein)
- ARHGAP35 (Rho GTPase activating protein 35)
- PTK2 (protein tyrosine kinase 2)
- OPRK1 (opioid receptor kappa 1)
- KCNMA1 (potassium calcium-activated channel subfamily M alpha 1)
- MECP2 (methyl-CpG binding protein 2)
- CD163L1 (CD163 molecule like 1)
- PRKCI (protein kinase C iota)
- RYR2 (ryanodine receptor 2)
- GRIA1 (glutamate ionotropic receptor AMPA type subunit 1)
- SCN5A (sodium voltage-gated channel alpha subunit 5)
- FRS2 (fibroblast growth factor receptor substrate 2)
- SGK1 (serum/glucocorticoid regulated kinase 1)
- CLCN3 (Cl-/H+ antiporter 3)
- NFKBIA (NFKB inhibitor alpha)
- SYT4 (synaptotagmin 4)
- VAMP2 (vesicle associated membrane protein 2)
- CPEB1 (cytoplasmic polyadenylation element binding protein 1)
- MAPK3 (mitogen-activated protein kinase 3)
- EIF2S1 (eukaryotic translation initiation factor 2 subunit alpha)
- MAPK14 (mitogen-activated protein kinase 14)
- FMR1 (fragile X messenger ribonucleoprotein 1)
- WAS (WASP actin nucleation promoting factor)
- AANAT (aralkylamine N-acetyltransferase)
- RET (ret proto-oncogene)
- CFL1 (cofilin 1)
- GSK3B (glycogen synthase kinase 3 beta)
- NCOA2 (nuclear receptor coactivator 2)
- ASIC2 (acid sensing ion channel subunit 2)
- PRKCA (protein kinase C alpha)
- TRPV1 (transient receptor potential cation channel subfamily V member 1)
- RB1 (RB transcriptional corepressor 1)
- VASP (vasodilator stimulated phosphoprotein)
- PRKAA1 (protein kinase AMP-activated catalytic subunit alpha 1)
- L1CAM (L1 cell adhesion molecule)
- VAV1 (vav guanine nucleotide exchange factor 1)
- OPRM1 (opioid receptor mu 1)
- ESR1 (estrogen receptor 1)
- CACNA1B (calcium voltage-gated channel subunit alpha1 B)
- GRIN2B (glutamate ionotropic receptor NMDA type subunit 2B)
- SYN1 (synapsin I)
- GAP43 (growth associated protein 43)
- GRIN2A (glutamate ionotropic receptor NMDA type subunit 2A)
- CREM (cAMP responsive element modulator)
- MTOR (mechanistic target of rapamycin kinase)
- MAPT (microtubule associated protein tau)
- PTK2B (protein tyrosine kinase 2 beta)
- PPP1R2 (protein phosphatase 1 regulatory inhibitor subunit 2)
- KCND2 (potassium voltage-gated channel subfamily D member 2)
- ITPR1 (inositol 1,4,5-trisphosphate receptor type 1)
- CHUK (component of inhibitor of nuclear factor kappa B kinase complex)
- CALD1 (caldesmon 1)
- PRKCZ (protein kinase C zeta)
- ATM (ATM serine/threonine kinase)
